# nuclear migration by microtubule mediated pushing forces

Organism: Schizosaccharomyces pombe
Source: Gene Ontology annotations
Aspect: biological process
Evidence codes: IBA biological aspect of ancestor; IC inferred by curator; IDA direct assay; IEA electronic annotation; IMP mutant phenotype

The directed movement of the nucleus by pushing forces exerted by polymerization of backward-extending microtubules.

Genes annotated directly (7):
- alp4 (gamma tubulin complex GCP2 subunit Alp4): involved in, IMP (happens during mitotic interphase) PMID:16611238
- ase1 (antiparallel microtubule cross-linking factor Ase1): involved in, IMP (happens during mitotic interphase) PMID:15689489
- atb2 (tubulin alpha 2): involved in, IDA PMID:11309419; IBA; IEA
- jnm1 (dynactin complex subunit dynamitin): involved in, IC
- mto1 (gamma tubulin complex linker Mto1): involved in, IMP (happens during mitotic telophase) PMID:37099380
- nda2 (tubulin alpha 1): involved in, IDA PMID:11309419; IBA; IEA
- nda3 (beta-1 tubulin): involved in, IDA PMID:11309419

Identifier: GO:0098863
Parent terms: is a nuclear migration; is a microtubule polymerization based movement; is a microtubule-based transport
